GO0016557 peroxisome membrane biogenesis
Mus musculus, miEAA, miRWalk GO mature

microRNAs (2):
mmu-miR-301b-3p, mmu-miR-324-3p
